Organism: Gallus gallus
Source: miEAA, miRBase Seed family mature

microRNAs (1):
- gga-miR-10b-3p

microRNA set: GAUUCGA
